PMC10103678-11427 2023 2316 MOESM4 ESM.xls-THP1 mRNA Binding Protein PMA--Unnamed 3 GLI2
Homo sapiens, Enrichr library Rummagene transcription factors

Study: PMC10103678
Set type: gene sets mined from supplementary tables of open-access papers
Resource: https://rummagene.com/

Genes (132):
- POLE3 (DNA polymerase epsilon 3, accessory subunit)
- UQCRC2 (ubiquinol-cytochrome c reductase core protein 2)
- RBMS1 (RNA binding motif single stranded interacting protein 1)
- HNRNPCL4 (heterogeneous nuclear ribonucleoprotein C like 4)
- PPFIA3 (PPFI scaffold protein A3)
- ISY1 (ISY1 spliceosome associated protein)
- TRMT1 (tRNA methyltransferase 1)
- HELB (DNA helicase B)
- PABPC3 (poly(A) binding protein cytoplasmic 3)
- PSMA5 (proteasome 20S subunit alpha 5)
- AKAP8 (A-kinase anchoring protein 8)
- CAST (calpastatin)
- RPL7A (ribosomal protein L7a)
- PHB1 (prohibitin 1)
- GBE1 (1,4-alpha-glucan branching enzyme 1)
- LSM2 (LSM2 homolog, U6 small nuclear RNA and mRNA degradation associated)
- RAB1A (RAB1A, member RAS oncogene family)
- RBM42 (RNA binding motif protein 42)
- PATL1 (PAT1 homolog 1, processing body mRNA decay factor)
- LSM4 (LSM4 homolog, U6 small nuclear RNA and mRNA degradation associated)
- XRN2 (5'-3' exoribonuclease 2)
- DDX55 (DEAD-box helicase 55)
- TIA1 (TIA1 cytotoxic granule associated RNA binding protein)
- ACSL1 (acyl-CoA synthetase long chain family member 1)
- APOBEC3D (apolipoprotein B mRNA editing enzyme catalytic subunit 3D)
- PURA (purine rich element binding protein A)
- LASP1 (LIM and SH3 protein 1)
- HMCES (5-hydroxymethylcytosine binding, ES cell specific)
- SF3B2 (splicing factor 3b subunit 2)
- PABPC4 (poly(A) binding protein cytoplasmic 4)
- TIAL1 (TIA1 cytotoxic granule associated RNA binding protein like 1)
- YBX3 (Y-box binding protein 3)
- ARAF (A-Raf proto-oncogene, serine/threonine kinase)
- MSI2 (musashi RNA binding protein 2)
- CSTF3 (cleavage stimulation factor subunit 3)
- YBX1 (Y-box binding protein 1)
- SF3B4 (splicing factor 3b subunit 4)
- RPA2 (replication protein A2)
- RPA1 (replication protein A1)
- CSTF2T (cleavage stimulation factor subunit 2 tau variant)
- CSTF2 (cleavage stimulation factor subunit 2)
- SEPTIN2 (septin 2)
- DDX46 (DEAD-box helicase 46)
- HNRNPA1L2 (heterogeneous nuclear ribonucleoprotein A1 like 2)
- CELF2 (CUGBP Elav-like family member 2)
- WDR33 (WD repeat domain 33)
- NUDT3 (nudix hydrolase 3)
- HNRNPC (heterogeneous nuclear ribonucleoprotein C)
- SUB1 (SUB1 regulator of transcription)
- TSNAX (translin associated factor X)
- NUP88 (nucleoporin 88)
- SSBP1 (single stranded DNA binding protein 1)
- U2AF2 (U2 small nuclear RNA auxiliary factor 2)
- SF3B6 (splicing factor 3b subunit 6)
- FUBP1 (far upstream element binding protein 1)
- THUMPD3 (THUMP domain 3 tRNA guanosine methyltransferase)
- CWC22 (CWC22 spliceosome associated protein)
- WDR41 (WD repeat domain 41)
- RALY (RALY heterogeneous nuclear ribonucleoprotein)
- ARMC8 (armadillo repeat containing 8)
- HNRNPD (heterogeneous nuclear ribonucleoprotein D)
- ZW10 (zw10 kinetochore protein)
- HNRNPA2B1 (heterogeneous nuclear ribonucleoprotein A2/B1)
- PPID (peptidylprolyl isomerase D)
- CRYBG1 (crystallin beta-gamma domain containing 1)
- PSME2 (proteasome activator subunit 2)
- RBM19 (RNA binding motif protein 19)
- CIRBP (cold inducible RNA binding protein)
- RANBP2 (RAN binding protein 2)
- HNRNPCL1 (heterogeneous nuclear ribonucleoprotein C like 1)
- CDKN2AIP (CDKN2A interacting protein)
- HNRNPCL2 (heterogeneous nuclear ribonucleoprotein C like 2)
- APOBEC3B (apolipoprotein B mRNA editing enzyme catalytic subunit 3B)
- RAB14 (RAB14, member RAS oncogene family)
- POLG (DNA polymerase gamma, catalytic subunit)
- UBE4A (ubiquitination factor E4A)
- ELAVL1 (ELAV like RNA binding protein 1)
- GPD1L (glycerol-3-phosphate dehydrogenase 1 like)
- MTA1 (metastasis associated 1)
- APOBEC3F (apolipoprotein B mRNA editing enzyme catalytic subunit 3F)
- HNRNPA1 (heterogeneous nuclear ribonucleoprotein A1)
- FANCB (FA complementation group B)
- CPEB2 (cytoplasmic polyadenylation element binding protein 2)
- YTHDF1 (YTH N6-methyladenosine RNA binding protein F1)
- PURB (purine rich element binding protein B)
- APOBEC3H (apolipoprotein B mRNA editing enzyme catalytic subunit 3H)
- CSRP1 (cysteine and glycine rich protein 1)
- HNRNPA1L3 (heterogeneous nuclear ribonucleoprotein A1 like 3)
- SEPTIN11 (septin 11)
- UAP1 (UDP-N-acetylglucosamine pyrophosphorylase 1)
- LSM6 (LSM6 homolog, U6 small nuclear RNA and mRNA degradation associated)
- SNU13 (small nuclear ribonucleoprotein 13)
- RBM34 (RNA binding motif protein 34)
- TRNAU1AP (tRNA selenocysteine 1 associated protein 1)
- RECQL4 (RecQ like helicase 4)
- NUDT4 (nudix hydrolase 4)
- PDCD11 (programmed cell death 11)
- SYNE2 (spectrin repeat containing nuclear envelope protein 2)
- PABPC1 (poly(A) binding protein cytoplasmic 1)
- APOBEC3G (apolipoprotein B mRNA editing enzyme catalytic subunit 3G)
- HNRNPA3 (heterogeneous nuclear ribonucleoprotein A3)
- LONP1 (lon peptidase 1, mitochondrial)
- HEATR3 (HEAT repeat containing 3)
- SRP68 (signal recognition particle 68)
- NUCLEOLIN (nucleolin multifunctional protein)
- PPM1A (protein phosphatase, Mg2+/Mn2+ dependent 1A)
- VPS4A (vacuolar protein sorting 4 homolog A)
- DAZAP1 (DAZ associated protein 1)
- MCM3AP (minichromosome maintenance complex component 3 associated protein)
- DENND4A (DENN domain containing 4A)
- PDK3 (pyruvate dehydrogenase kinase 3)
- ISY1-RAB43 (ISY1-RAB43 readthrough)
- NADSYN1 (NAD synthetase 1)
- AQR (aquarius intron-binding spliceosomal factor)
- DHX16 (DEAH-box helicase 16)
- GOLM2 (golgi membrane protein 2)
- ZCCHC17 (zinc finger CCHC-type containing 17)
- HNRNPUL2 (heterogeneous nuclear ribonucleoprotein U like 2)
- GNB1 (G protein subunit beta 1)
- HNRNPDL (heterogeneous nuclear ribonucleoprotein D like)
- TOPBP1 (DNA topoisomerase II binding protein 1)
- GEMIN5 (gem nuclear organelle associated protein 5)
- MTHFD1L (methylenetetrahydrofolate dehydrogenase (NADP+ dependent) 1 like)
- HNRNPAB (heterogeneous nuclear ribonucleoprotein A/B)
- TAOK1 (TAO kinase 1)
- CLTC (clathrin heavy chain)
- FUBP3 (far upstream element binding protein 3)
- TKFC (triokinase and FMN cyclase)
- KHSRP (KH-type splicing regulatory protein)
- NGLY1 (N-glycanase 1)
- CUTA (cutA divalent cation tolerance homolog)
- HNRNPA0 (heterogeneous nuclear ribonucleoprotein A0)
